Organism: Arabidopsis thaliana
Source: Gene Ontology annotations
Aspect: molecular function
Evidence codes: IBA biological aspect of ancestor

Genes annotated directly (1):
- AT4G22960 (FAM63A-like protein (DUF544)): enables, IBA

GO term: cysteine-type carboxypeptidase activity
Catalysis of the hydrolysis of a single C-terminal amino acid residue from a polypeptide chain by a mechanism in which the sulfhydryl group of a cysteine residue at the active center acts as a nucleophile.
Identifier: GO:0016807
Parent terms: is a carboxypeptidase activity; is a cysteine-type exopeptidase activity
